hsa-miR-31-5p (part 2 of 2)
Homo sapiens, DIANA-TarBase v9

Targets supported by HITS-CLIP, RNA-Seq, continued:
- ROCK2 (Rho associated coiled-coil containing protein kinase 2)
- RPS6KA3 (ribosomal protein S6 kinase A3)
- SGMS1 (sphingomyelin synthase 1)
- SIKE1 (suppressor of IKBKE 1)
- SLC18B1 (solute carrier family 18 member B1)
- SLC1A1 (solute carrier family 1 member 1)
- SLC25A32 (solute carrier family 25 member 32)
- SLC6A6 (solute carrier family 6 member 6)
- SNAI2 (snail family transcriptional repressor 2)
- SYDE1 (synapse defective Rho GTPase activating protein 1)
- SYNC (syncoilin, intermediate filament protein)
- TACC1 (transforming acidic coiled-coil containing protein 1)
- TLE1 (TLE family member 1, transcriptional corepressor)
- TNC (tenascin C)
- TNFRSF21 (TNF receptor superfamily member 21)
- ZBTB2 (zinc finger and BTB domain containing 2)

Targets supported by HITS-CLIP, RNA-Seq, qCLASH (16):
EEIG1, ZW10, ARRDC3, SMARCD1, RHOBTB3, ITPRIPL2, AK4, JAZF1, RAPGEF2, DUSP7, ADSL, PPP6C, IDE, ARFGEF2, MYO10, TSN

Targets supported by HITS-CLIP, qCLASH (126):
AAK1 ABCD3 ACACA ACVR2B ADAM10 AKIRIN1 ANKHD1 ANKHD1-EIF4EBP3 ARPC3 ATXN2 BPTF BTG2 BUB3 CARNMT1 CCNJ CCNT2 CCT6A CEBPA CFL2 CHCHD2 CHPF CMIP CNP COL1A1 COL6A1
CORO7 CTC1 DDX17 DDX3X DENND6A DHX33 DNAJB14 DOCK7 DSG2 DSP EIF2AK1 ENSG00000284431 ENSG00000285238 EPC2 FAM133B FAM199X FHIP2B FLII FLOT1 FMC1-LUC7L2 GFPT1 HBEGF HEATR5B HECTD4 HERC2
HOMER1 HSPA8 IREB2 ITFG1 ITGA5 ITGB4 JOSD1 KRT18 LIPA LMBR1L LRBA LRP6 MAP3K4 MAP4K5 MAPK1 MAT2A MED14 MGAT2 MOB1A MRPL42 MTMR10 NAA50 NDC1 NDUFA9 NF1
OGA OPA1 PAN2 PAPOLA PCNX1 PEX19 POMP POU2F1 PPIP5K2 PPM1G PPP1CB PPP1R12A PPP1R8 PRKAG2 PROSER1 PTPN11 RAB1A RABL3 RBMS3 RDH11 REEP3 RICTOR RNF139 RPS29 RRM1
SERINC1 SF3B4 SIK3 SLC12A2 SLC1A5 SLC20A1 SLC25A3 SLF2 STIL THOC2 TLCD5 TNIK TNPO1 TSC22D2 TXNIP UBE2N UBR1 UBR5 USP7 VAV3 VPS13D XPO5 XRN2 ZBTB10 ZC3H14
ZSWIM6

Targets supported by Luciferase Reporter Assay (3):
- MAP3K14 (mitogen-activated protein kinase kinase kinase 14)
- RAB27A (RAB27A, member RAS oncogene family)
- SELE (selectin E)

Targets supported by Luciferase Reporter Assay, PAR-CLIP (2):
- RIPK1 (receptor interacting serine/threonine kinase 1)
- SRC (SRC proto-oncogene, non-receptor tyrosine kinase)

Targets supported by Microarrays (320):
BSND, LRRC15, PAXX, TRA2B, MNX1, CD5, TREM2, KCNG4, CEP68, F2RL3, GATA1, ITGB6, TRIM22, TUSC2, OR6C68, MRPL13, CSPG5, SEMA6A, EIF4B, PPP3R2, RANBP17, MYL5, NPM3, RPL3L, MOK,
KIAA0513, CDKN1B, SNHG32, TIPARP, FRMD4A, FUT7, RAB25, SLC16A5, GIMAP8, MRPL2, MTMR1, RTN4R, EDEM1, PFKP, PRKX, TMBIM4, USP45, SCN9A, ACP2, PSG5, C1QL2, GPR83, DHRS11, PPEF2, PKD1L3,
NFATC4, KCNH7, STAB2, MX1, CGB5, CLEC6A, TRPV2, GPC2, ZNF222, RING1, EPHB1, SAYSD1, PROC, C4orf51, POR, TPP2, ZNF789, ZNF17, BHMT, NCAPH, TRAFD1, BLM, SLFN13, CYP11A1, ZNF335,
S1PR5, BCL2L2, DEFB125, MAGEE2, PARVA, DDX53, EFNA4, PCDHGA4, HECTD2, RHBDL1, SP7, LGALS9C, LINC01465, SLC25A22, NCK2, SMIM11, ZNF253, UTP18, CRHR2, SLC25A21, LZTS3, RAB3GAP1, DCAF17, CTNS, CGRRF1,
PNO1, HAUS2, DNM3, FZD2, AKNAD1, TTLL6, CLDN5, SLC5A11, TUBA4A, AZI2, FOXN4, ZFP3, CARMIL1, ZNF76, PALB2, ADPRS, ISM1, TEX22, SBSPON, PHGR1, PRMT7, NT5C1B, SMR3A, OFD1, SPACA3,
NOVA2, FOXO4, SLC5A12, ITGB1BP2, ZBTB12, ST7-OT4, ZNF337, MXD1, BRF2, DMRTB1, BEST4, MRPL51, NAGK, WASHC3, TECPR2, OTOP2, BRD3, PGCKA1, PCDH1, ZNF32, OSBPL6, TBCEL, PAK5, POLL, IQGAP3,
ZNF174, PRG2, ZNF181, NOS1AP, VPS13A, FICD, OR10S1, KRABD2, KCTD9, UBTD1, SRARP, SLC5A4, SLC4A1, GPN2, STK17A, CENPW, B3GALT2, WDR46, CDK9, ZNF675, MLANA, DHX35, CHST12, PAAF1, AQP2,
GTPBP4, POFUT4, GRHL2, CD93, TOPAZ1, GCM2, ITGAE, CXCL10, PLXNA2, POMK, ELANE, ABO, PSTK, TSACC, SLC35E1, ZNF2, CAB39, ZNF576, GPATCH3, PNPLA4, SPP2, KRTAP4-1, SMIM17, MRGPRE, SCN3B,
GYPA, PLPP6, LHFPL7, PPFIBP2, ERVV-1, KRTAP5-6, TREX1, SLC16A6, ZNF800, SCARA5, NAA40, HCAR2, CD320, MAIP1, PRPF19, LRRN1, CHP2, ICMT, OCM2, TRIM77, HDAC11, EMCN, SERPINB13, MPV17, HSPB9,
PASD1, PANK4, EVC, PHF21B, SPTBN5, DOLK, FOXB2, PROP1, TNR, ULK3, FAM227A, C3orf52, IVD, SLC17A3, VRTN, XKR3, ZUP1, TMEM52, SACK1E, MTNR1A, SRGAP2, NTF4, TRPC5, OR10H3, IGFL3,
MRPS6, OPCML, CSTF2T, ASH2L, HNF4G, ABHD14B, GNA15, CACFD1, MYNN, VPS36, IL20RA, KRTAP15-1, DCT, PSMB1, PTGES3L-AARSD1, INPP5B, ZNF667, CINP, PGAP3, ERVFRD-1, ENSG00000259060, PRAME-AS, MTF2, SPINK14, PGPEP1,
RBP7, TMEM187, ZNF432, TNNT1, RAB38, SFMBT2, HOXB8, NRSN1, RGS7, RHNO1, ENTHD1, IL12B, KRTAP20-2, SH2B2, ARL13A, DCD, PARP4, OR5I1, HRG, JADE2, FGB, NABP1, NIT1, QPCT, HLA-DRB5,
RETN, DDX46, GTPBP8, JAML, WDR83OS, SYT13, CLNK, SLC14A2, PLA2G12B, PNPLA2, SH3GLB2, ZNF25, TSPO2, FKBP1B, SORCS2, NOL10, MGAT5, DLC1, MBD1, UGT1A7

Targets supported by Microarrays, PAR-CLIP (30):
ACD, AEN, ASPRV1, BBC3, CABIN1, CD68, CNTROB, DBF4B, EGR2, ELFN2, ELOA, MBTPS2, MICOS13, NDUFA7, PCYT1A, PFDN2, PGRMC2, PLEKHG3, POLR2H, PTER, RBM34, RBPMS2, RDH10, ROM1, SECISBP2,
SEMA7A, SPINT2, TRIAP1, ZNF518A, ZNF584

Targets supported by Microarrays, PAR-CLIP, RNA-Seq (1):
- SLC39A14 (solute carrier family 39 member 14)

Targets supported by Microarrays, PAR-CLIP, RNA-Seq, qCLASH (1):
- COLGALT1 (collagen beta(1-O)galactosyltransferase 1)

Targets supported by Microarrays, PAR-CLIP, qCLASH (1):
- ZCCHC14 (zinc finger CCHC-type containing 14)

Targets supported by Microarrays, RNA-Seq (4):
EPAS1, PID1, PLSCR4, TMTC1

Targets supported by Microarrays, qCLASH (5):
- FA2H (fatty acid 2-hydroxylase)
- H4C2 (H4 clustered histone 2)
- CRY2 (cryptochrome circadian regulator 2)
- CCDC137 (coiled-coil domain containing 137)
- SZT2 (SZT2 subunit of KICSTOR complex)

Targets supported by PAR-CLIP (1422):
MRPL28, ATP6V1B2, HGS, MUC3A, DDX5, SSR1, ADGRA2, PDCD2, HS1BP3, CDC42EP4, KMT5A, NIPSNAP1, RALY, ZNF444, NONO, TUT1, B4GALT3, EEF2K, KRT5, EEFSEC, PGAP6, DCP2, VPS53, SYNJ2, TEP1,
SLC43A1, CERS6, ZNF217, C9orf78, TP73, PMAIP1, IRAK1, PRDX4, POLR1D, ERBB3, ARHGAP5, SLCO2A1, OBSCN, SNAPC4, GCH1, ASPHD1, MRC2, TMEM80, EIF2AK2, ARHGDIA, BTBD9, MCM5, SQSTM1, TMEM129, PSME3,
PHF8, RPS19, KRT8, ZDHHC3, SNX3, REPIN1, DPH1, HOXA9, WDR59, CTSD, TAGLN2, NUAK2, SKIL, CTDP1, PRSS53, NUP62, EPN2, PARD6B, OAS2, KCNK1, ALDOC, SPECC1, PHF13, FAM89A, ZNF740,
ASNS, MYPOP, TBC1D9B, SLC38A5, RETREG2, RBM12, POLD1, DCST2, MOSPD2, EOLA1, ATP5IF1, PRDX1, SEC24D, MICALL2, USP1, PCGF1, KBTBD2, UBE4B, WDR43, RFC3, ABR, SCAF1, ATP6V0B, NUP98, TRIM68,
FANCM, BEGAIN, MED1, ZNF689, BRD4, KDM5C, ISL2, INPP5K, DCTN2, RAD18, MRPL11, TAF5L, CDK18, POLR3D, CYP26B1, DHX37, SIPA1L3, UBC, PLEKHB2, WRAP73, PPFIA3, ZNF519, OXR1, HPF1, KCNK6,
PPP1R13L, OLFM1, PHF20L1, CNN3, LAD1, DAB2, RANBP2, UBTF, SP140L, RACK1, PEAK1, GNL3, ZNF180, LONRF3, SACK1F, POLDIP3, TASOR2, GOLGA3, EPHX1, TCF20, NR1H2, SYNE4, SLC4A2, PAQR7, IDH3B,
DDX23, OTUB1, SLC19A2, HIST1H3B, RPL6, EARS2, SH3BP5L, ZNF721, PIK3C2B, ARL14EP, ABL1, DNAJC11, NET1, BCL2L1, RBM33, MIGA2, ESRP2, ZRANB1, LUC7L2, WARS1, DDB1, BAIAP2L1, DVL1, STAT2, ARK2N,
HNRNPC, CYTH3, DENND5A, HIC2, IFIT2, PPP1R11, UBA52, NGRN, PTMS, ZBED4, MKX, STK25, JUN, TNRC6A, CXADR, TPBG, IRF2BP2, ESYT1, OTX1, ZKSCAN1, GOSR1, NDUFV3, SMAD4, ERBB2, MYH14,
NFKB2, TMC7, GUF1, PCSK9, STMN1, DLX4, WTIP, DUSP1, TEPSIN, ZNF408, DCAF11, RNMT, FBRS, PPM1B, CAPN1, ZNF35, TMEM120A, STK35, ARRB2, TWNK, FMR1, KATNAL1, ACTR1A, ADIPOR2, PLK3,
CRB3, LONP1, NUMA1, PRKCH, MYH10, SPIN4, FZD6, TSTD2, ANKEF1, HIPK1, PREX1, KANSL3, TMEM69, NUDCD1, RFFL, PPTC7, GPR158, AKNA, GTF2E1, SREBF2, RHOBTB2, WDR82, DNMT3B, MMP14, NRG1,
RERE, SRSF2, MPZL3, PHEX, CLSTN3, MGRN1, AP2A1, EVI5, FXYD6, LRRC59, COG4, ZNF680, GABARAPL2, ZNF24, ARL8A, NABP2, ZNF384, LYPD3, PPP1R12C, ANXA11, HIVEP1, GLMP, ASCC2, DHX38, ADGRE5,
PPP1CA, NOP10, SHPK, NDUFC2, USP22, CRTC3, LLGL1, TRIM26, RANBP10, BAHD1, VPS52, AGTRAP, MTSS2, NPC1, SC5D, SLC38A12, SH2B3, MAP3K21, GPANK1, TUBB, JMJD1C, TRIP11, ATP1A3, KCNH8, PIP5K1C,
NWD1, SNAP47, IFIH1, MRFAP1, ZNF579, DMBX1, SLC39A1, PLEKHG4, BRD1, ZCCHC24, AKAP13, BLTP3A, ZMAT2, SF3B2, TXNL4B, H4C15, LPCAT1, INTS5, SLMAP, MEN1, ERCC2, MCRIP1, ABCA3, EIF3I, AHCYL2,
CXCL1, RIPK2, SLC36A1, PPP4R3A, TMEM70, TRNAU1AP, SHISAL1, FBXO5, COPS3, ANKFY1, FXR2, AK2, FLNC, AKR7A2, FRAS1, GDAP1, ATXN7L3, ATN1, DAB2IP, ZCCHC2, MTF1, CXCR4, SLC22A23, TMEM214, VPS37B,
IFI6, NAP1L1, FMO4, HM13, PATL1, LRRC47, CCDC117, CTNNAL1, DCAF15, PTTG1IP, THRA, NOCT, AKAP10, MED21, LRFN4, MARF1, SMARCD2, C13orf46, TMED9, TNFRSF18, HDHD5, CERS2, ASIC1, SLC9A7, FASN,
JADE3, SKIC2, CCDC86, ENTREP3, CD46, CANT1, RFWD3, TMEM50B, IL6ST, CENPB, FBXO31, ENAH, SERTAD3, TLE3, ARIH2, STAT3, CHST6, ELOVL6, DENND5B, LMTK2, SART1, DCTPP1, IKBIP, MCRIP2, TUBB4A,
FADS2, ERC1, AKAP1, ATP1B1, PKMYT1, SLC16A14, RPL37, KLF12, JPT1, TTF2, GGCX, USF1, TAF6, DAZAP2, FERMT1, RCC1, SEC16A, ZNF598, CALB2, ABCC5, CEP170B, GID4, SORBS1, PEG10, ST3GAL1,
WDFY1, MRPS33, SLC35G5, UBB, OS9, C1QL1, RRP1, NR1D1, STX5, MCPH1, IL4R, TET1, CDC25B, AOX1, KRTCAP2, NFKBIB, SS18L1, SBF1, ZNF367, BCL9L, SLX4, ZNF816, PLEKHH3, ST14, ADISSP,
MBOAT7, PPP4R3B, GNPNAT1, KDM6B, GPS2, ZNF227, EMC9, MICB, TRIM39-RPP21, PDE4D, LRRC41, PRX, SERINC5, CDK2AP2, BTN3A2, SNTB1, LIMK2, ZNF770, AGAP2, FOXP4, BTF3L4, FZR1, NUSAP1, RAE1, SNX8,
MTCL1, BMPR1A, ZNF654, TOPORS, CDCA7L, TUBA1C, RBMS2, FBXL8, SP4, EEIG2, NOL4L, IRF2BP1, CACNA1H, VPS4B, MAOB, PGD, BICRA, TATDN2, LRRC8A, ITPKC, AQP3, SOX12, CERS5, SYT7, KCTD14,
FHDC1, FOXRED2, VCP, NVL, DCLRE1A, SPEG, MTDH, VAMP2, TUT4, ZFYVE27, ZNF503, SCML1, MSN, DDR1, SSRP1, TFRC, TLE2, HDX, ARHGEF18, TINF2, MPZ, KLHL21, LZIC, TULP4, SEC24C,
RAB11FIP1, SLC45A4, MOGS, POLR1A, POLE, MTFR1L, MIER1, RRM2, LSM14A, ZDHHC9, ARHGAP26, PDXK, TRAK1, TEAD2, UBN2, ICE1, FAM107B, HSPB1, WDR1, INTS11, UPF2, TSPAN17, TOB1, CMTR1, ZBTB7A,
ZNF638, CHAC1, SLC35F6, ZNF724, ZXDB, HEG1, SUMF2, KANK1, SDC2, B3GAT1, IER2, RPRD2, IRF9, FNBP1, LAMB1, ATF7, RNF40, KCTD13, YIPF2, PACSIN2, CHMP3, SLC45A3, COASY, HSPBP1, KARS1,
NEMP2, MTAP, TMEM181, POLR2E, TMEM50A, COX7A2L, SMCR8, PLEKHA3, MEGF9, IFT70A, HSD17B12, CRCP, ZNF865, STK24, RNF19B, SIGMAR1, RNF123, ISCU, PTPN14, CAMK1, ETV5, TSSC4, AK6, NPR1, ZNF518B,
HNRNPA2B1, RAB6A, HYAL3, TTI1, NUP210, COX10, RBM15B, PIK3R1, WDR11, MORC2, SHC1, ZNF787, LYSMD1, ILF2, EEF1A2, SNRNP200, CERK, TRIM11, GBA1, TMEM9B, MTNAP1, COMMD5, ADGRL1, TTC7B, TXNDC15,
ERAL1, AP3S1, SCAMP4, ATAD3B, SLC22A5, TOB2, KLF11, MIOS, SH2D4A, IRF2, PYCR1, ELAPOR1, FAM171A2, ADD2, KANSL1, PKP1, PUM3, RAB5IF, ARID3A, POLE3, CYB561, MAPK9, LPAR1, GANAB, TFAP4,
PALM3, C22orf39, CSNK1G1, SETD3, WIPF2, MARK2, TBX19, NDST1, LMBR1, MVD, ACTB, SMOX, USP10, PDPR, AXL, ATP5MF, ORMDL1, PROSER2, HDAC7, CCNE1, WWTR1, CWC15, EMC1, TEX261, ZNF526,
UBE2H, CSE1L, CDC42BPB, TEF, HOXA1, BLCAP, TSC22D1, TMX1, TRAPPC1, ASB3, CHMP4B, EVX2, FZD10, TOM1, OASL, NKD1, DNAJB2, NFKB1, INPP5F, ZNF668, C6orf136, AIP, POLRMT, MSMO1, ATP5F1D,
MTMR4, PCBP4, GDAP2, LPGAT1, FEN1, EPN1, VTI1B, ILF3, PLCD3, KIAA1191, FHIP1B, MUL1, MED26, RTRAF, SLC16A3, KDM6A, SELENOI, IP6K2, FADS1, ARMC5, CLCF1, PSMF1, SERINC3, CPNE2, CMTM4,
MAP4, KLHL15, SSR4, TP53, RABEP1, RRP1B, BASP1, THRAP3, ATAT1, MTCL3, PLEKHA7, SEPTIN2, IRF2BPL, PALLD, AR, CARM1, FBXL12, ZNF16, PPP1R15A, AP1S1, GAA, WDCP, NUDT21, AIMP1, SZRD1,
KCNH3, RHBDD2, RPL36, S100A14, RNF157, CHD8, SPCS3, CCDC32, YRDC, GBA2, PDE7A, SEC61A2, PRR16, AHNAK, LMNB2, MECP2, FBXL17, DCUN1D2, ATP5MC2, NAP1L4, TBC1D5, UVRAG, IRGQ, ZNF646, KIAA2013,
NME1, ZNF622, WWP2, THAP12, CCNI, SLC2A13, CUEDC1, AMMECR1L, CTNNA1, ZSWIM8, IL32, PHF2, ARHGAP10, FDFT1, LUZP1, BEAN1, CDKL5, WWC1, PPP2R5D, SUPT6H, SMAD7, ZNF764, CDC25C, AHDC1, ALG8,
RPS4X, FBXL20, TBL2, RRBP1, PRR36, RASL10B, MORF4L2, COQ10B, HNRNPU, ACTMAP, MAP3K13, COPZ1, G3BP1, DAGLA, MTHFR, NOPCHAP1, WDR81, ZNF117, LEPROT, HOXC13, MID1IP1, MRPL27, MOB3C, PRELID1, TMEM205,
DPH5, C1orf52, RPL7A, MAFK, ADARB1, FMNL1, GNA11, SRI, LDB1, ATAD3A, ATAD2, VWA1, B4GALT1, NR4A1, DLG4, B3GALNT2, MCRS1, SPOP, KMT2E, CERT1, GIT1, H2AC16, NFATC3, THAP11, ZNF398,
GON4L, DENND2B, ABHD15, CD276, ESRP1, LACTB2, TSLIG3A, UCHL1, RAB3A, ARHGEF1, RHOU, SUMO3, GRIN2D, SLC26A6, DGAT1, SCAP, TOP1, UNC5B, MNT, SLC7A11, PAXBP1, CELSR3, TCP11L1, PEX2, VAMP4,
GFOD2, DNAJC16, NDUFB10, KLHL28, GALNT2, SACK1H, AATF, RAB7A, BRD7, RNF25, KIAA0040, TMEM203, PPP1R16A, MAP1S, NUCB1, DOCK1, PRRT3, PTPN3, ADAR, URM1, LIMD1, RRAS2, DPAGT1, RND2, MED9,
ZNF280C, NDUFB4, DLG5, TEX2, UBP1, HIVEP3, USP36, SLC38A7, WIZ, TOP3A, ENSG00000260272, IKZF4, RFX7, TRIR, CDC42EP1, SYNE2, PLOD2, B4GALT2, SOCS3, GSE1, GPER1, FNTA, DNAAF5, FGF2, MCL1,
RIC1, KIF18B, H2BC13, MAGEA12, TSPAN6, METAP1D, CAMSAP1, BAG1, ZNF597, C1QTNF1, OVOL1, ANXA7, PMM2, C8orf76, ERCC4, DCUN1D3, UNK, RARS2, CBFB, INO80B, SMC2, AKAP8, ZNF628, BRI3, HOXA3,
RHOG, GPR176, CCN1, LSR, GPC1, VSIG10, BCL2L13, ZBTB38, ITGB8, CCDC85C, NELFB, TSPAN18, TXNL4A, SLC1A3, DNMBP, LRP3, IPO13, IARS1, TOR2A, DGKZ, FIGNL1, PFDN1, TNK2, TBL3, LARP1,
TTI2, MYO1C, GPR153, MPC2, RALBP1, RASSF3, PRC1, BTF3, ST3GAL2, GIGYF1, ARL6IP1, RBM47, QRICH1, INO80D, CALCOCO1, TBP, SBNO2, ZC3H4, RUNX1, RNF38, GAB2, NSA2, ORAI2, GRAMD1B, ACTG1,
ADAM15, ENSG00000283765, PSEN1, PLEKHF1, ELMO2, ADRM1, MDK, HNRNPUL1, ABHD17B, HEYL, ZNF580, ARHGAP1, GTF2IRD1, PAX9, MYO9B, TMEM164, MAX, UFD1, SLC25A2, TMEM9, POLR3F, MAFG, ATXN1L, HPCAL1, TMTC2,
P4HB, SBK1, CLINT1, SPATS2, ATP6V0E2, KDM2A, HSF2, AHNAK2, MPRIP, PRR12, COG8, RPS6KC1, PDHB, ENSG00000285304, ATG16L1, ERF, CTTNBP2NL, TRIP10, CITED2, STAMBP, EFCAB11, ELL, KIAA1549, E2F3, PCLAF,
BEND3, CHD3, FYCO1, RNF187, BACE2, ALAS1, CARHSP1, CDK4, CRK, LSM14B, PPIF, PSMA4, TLNRD1, PML, CLN3, PLD3, PPP1R3C, CEP70, GPR156, FBXO33, GAL3ST1, GORASP1, MBD3, BAHCC1, C1orf210,
CD44, MOSPD3, PNISR, MIS12, SLC7A1, KPNA1, ZNF711, SLC44A2, UBE2E1, RUSF1, DNAJB6, ZNF3, DGKD, SLC41A1, PCBP2, FAM53C, ARPP19, HCN4, NCOA6, RXRB, FAM222A, SBNO1, MLXIP, DDA1, CD164,
MED12, DNASE2, BCAM, CEP85, GCLC, SIX4, DXO, EIF3J, MAN2A2, XRCC3, FAM117B, GNAI2, AP3D1, G6PC3, PBXIP1, A4GALT, TBCD, RIN1, HERC4, SHANK3, SNX11, CBX4, PRSS3, RGS12, RNF20,
CLDN12, AAGAB, TMEM185B, CDC42BPG, GTPBP1, UBAP1, TMED7, GSDMD, CDKN1A, FAM120C, PRKCSH, AMOTL1, RHOF, HEXIM1, TMEM115, TK1, FBXO41, EPHB4, ATMIN, BCL7A, SCN1B, TAOK2, EDARADD, KMT2B, RPUSD1,
DPP7, SLC25A19, ZBED5, SCAMP5, GNA12, TLR5, H2BC21, CPEB3, ABCF2, ATXN7-1, TNFRSF10D, AMBRA1, EIF5, DDX54, DDX27, HDGF, MMD, SEC22A, GPAA1, SLC25A15, GDF11, NUF2, KLF16, DMAC2L, ASAP1,
NEK6, CCNY, MGAT4A, EFNA1, INCENP, HS2ST1, DRAP1, UTP25, TBC1D10B, NAA30, ZBTB25, ZSCAN22, CPSF7, M6PR, OARD1, DPYSL2, DPF2, LTBR, PATJ, SYVN1, TIGAR, MIEF1, ZNF385A, SETD1B, DVL3,
PLIN3, SETD7, NRGN, MORN2, KCNQ2, TAFAZZIN, APOOL, CAMTA2, SULF2, CLEC18B, CNOT12, ATP6V1C1, ACAP3, AZIN1, HES1, PHLPP1, LINGO1, AOC3, EMG1, NEK8, TMEM161A, BMP1, MUC5B, METTL13, ITGB3BP,
SDF4, HK2, CDH1, HMGA1, NDUFAB1, FBL, GIGYF2, MRPL48, CTNNBL1, USP15, SUPT4H1, NOA1, U2AF2, DCHS1, SH3KBP1, MUC16, BRD8, PTGR2, PIP4K2C, CYBC1, UBE2Z, ESCO1, DTHD1, GATAD2A, NAV1,
USP49, UNG, CDK16, PROB1, PRPF3, RBPJ, BCKDK, AKAP6, SPAG7, GRWD1, IPO5, ZFHX2, TCF3, C9orf152, HCFC1, SLC35A5, ERLEC1, ATP5PB, DSC2, PSMD12, PDIA4, ZNF81, SATB2, MYORG, GTPBP3,
FKTN, KIF1C, FOXJ2, CDC20, MLX, PMPCA, ALG9, RAD23A, MFHAS1, SNRPB, BCAP31, DMTN, CCDC163, DEDD2, NOC2L, OAS3, RAB18, ZNF282, AMPD2, NAGS, PSME3IP1, PTPRK, WFS1, SCNN1A, H3-3B,
ARHGEF11, MCUR1, AMMECR1, RPAP2, BSG, SIPA1L1, SENP1, KAT5, MARVELD2, ABHD11, POLD4, DNAJB11, SSBP1, TAPBP, SLC37A1, MLLT10, ZBTB7B, PIK3R2, PELP1, DDX47, IGSF3, UBXN8, PEX26, CR2, YWHAB,
ENSG00000250644, NOTCH1, ZMIZ1, KPNA5, PDLIM7, FH, H2AZ1, ZNF695, CCR5, TSC22D4, EIF2S1, ATG4D, FASTKD4, ZFYVE26, INSR, SLK, XPO4, YY1AP1, INTS1, HDAC3, POLR3H, DUS1L, GTF2H3, OGDH, N4BP3,
ELK4, ENSG00000248751, EMD, ALS2, TRIM37, PDE4B, BNIP2, TMEM184B, ARF5, WDFY2, KITLG, RPL28, PDP1, DAPK1, ATG2A, GNG12, NOS3, DOC2B, RNF169, EXTL3, SYNCRIP, PRDX2, IST1, DDX24, HNRNPL,
AKT3, URGCP, RAPGEF1, DBN1, PLCB3, RAF1, NEURL4, CAPN5, NECTIN1, FBXL19, FLYWCH1, PPP1R15B, FBXL18, SARAF, SACK1G, USH1G, CDC25A, SPATA2, NIBAN2, CIC, SLC31A2, GRB2, MAFA, MEGF8, RIN3,
SERPINB8, HACD3, FAM222B, ANXA6, POMT2, ZFC3H1, CST6, RAI1, HSPG2, COPG1, LAMA5, TCF19, VBP1, KXD1, CTPS2, KCTD21, SH3BP4, CTSL, ETNK2, CHTF8, YIPF1, FBXO10

Targets supported by PAR-CLIP, RNA-Seq (77):
PYGB CDIPT SLC35A2 MEX3C NFYC VANGL1 VCL NQO1 PDLIM5 COTL1 ARHGEF2 CHST3 FBRSL1 SLC7A6 PEF1 RTN4 JUP TPRA1 SHISA5 FPGS LITAF SLC6A9 ADGRG6 TMEM248 GPRC5A
AGPAT1 ECE1 GLS RELB BTRC CHMP7 CBL SEMA4B FURIN PRAG1 NF2 TSKU ATF6 SIX2 MEX3D ZDHHC7 MYADM SERPINE2 MGAT1 PXN FAM53B BCL2L12 RPAP1 RND3 CBX6
JMJD8 SLC10A3 BCAR3 KIFC3 OTUD5 STX6 GJB3 RAB30 SLC29A1 STOM GAS1 CTDSP1 CSRNP1 SLC25A24 EHD1 GRK2 VASP EFHD2 SCAMP2 SERTAD2 SLC39A13 OSMR IP6K1 SLC5A6 NCS1
SF3A2 AMER1

Targets supported by PAR-CLIP, RNA-Seq, qCLASH (19):
AJUBA, CCND1, CLDND1, DESI2, DHCR24, DIAPH1, DPM2, EPHA2, FSCN1, GRINA, HGH1, MAPKAPK2, NUDT3, PREPL, SLC38A2, TCF12, TFAM, TM9SF4, TMEM201

Targets supported by PAR-CLIP, qCLASH (149):
OXA1L, LRRK1, TRIM28, FOXO3, FOXK1, DDIT4, CXXC1, SNX5, ARCN1, RNF213, SART3, F11R, PRPF8, CALM1, SLC6A8, NPLOC4, FARSB, TGOLN2, PTGR3, CCT3, NUCKS1, MCM2, KPNA4, MT-ND3, PSMB2,
FLNB, RCC2, RAB2B, PSAP, RPL8, MCFD2, PTPN12, GAPDH, SLC30A7, IFFO2, NTSR1, AKAP12, RPL31, TAF15, EGFR, CHD4, ZIC2, SEZ6L2, PSMB5, NLN, SYNGR2, VHL, CREBBP, HCN3, HUS1,
NFATC2IP, MYO1E, SPCS1, DDOST, CSNK1D, FAU, ANKRD40, COPB2, TUBA1B, ZBTB37, PLAU, PPRC1, NHSL3, MT-ND1, SDHC, DCP1A, DUSP6, LTBP4, MGAT4B, CELSR2, TROAP, LIPH, MKNK2, ZNFX1, PPP1R9B,
SCRIB, PLEC, RFC1, WDR77, DOCK6, CLN6, RNF135, YTHDF1, FKBP1A, LETM1, SNRNP27, RPL23A, RELA, DHX15, TIMM8B, BAZ2A, H4C8, RPS24, SNX21, KIRREL1, E2F2, GAS2L1, FLNA, TTYH3, ZFP36L2,
TMX2, SPEN, SRP19, ZNF431, TMEM127, EEF2, BRPF3, ITPR3, GGA2, ALG3, CTSZ, ENSG00000254692, BRI3BP, QSOX2, GSR, GDI1, TKT, RAD23B, ZNF264, EREG, AHSA1, NECTIN3, MBD6, MTCH2, ARHGEF12,
GORASP2, EIF2S3, LAMP2, PRMT5, MIDN, CLIC4, EGR1, LRATD2, RPL37A, SPINT1, TJP1, MT-CYB, UGCG, PUF60, HYOU1, ZCCHC3, SMG5, ZNF805, TUBB4B, KLF10, MT-ND4L, MED15, LIF, NHLRC2

Targets supported by RNA-Seq (207):
ABCD1, ABHD4, ADAMTS1, ADGRL2, ADO, AHR, AMOTL2, ANO6, AQP1, ARHGEF4, ASAP2, ATP13A3, B3GALT6, BIN1, BPGM, C1orf198, C8orf33, CABLES1, CAMK2D, CASP4, CASTOR2, CAV2, CBX2, CCDC50, CD59,
CDC34, CDC42EP3, CDH13, CDH2, CDKAL1, CEBPD, CHST14, CKAP4, CMPK1, CMTM3, CORO1C, CPM, CTRB1, CYP1B1, DAB1, DCTN4, DUS4L-BCAP29, DUSP3, EMB, EMP1, ENG, ENTPD7, ERRFI1, ETV4, F2R,
FAM174C, FBXO7, FHL3, FIZ1, FOLR1, FOXC2, FOXF2, FOXL1, FRMD6, GABRQ, GATA6, GBP1, GDA, GLI2, GPD2, GPR137, GSTCD, HAS2, HECTD3, HLA-A, HLA-G, HNMT, HSPB8, HTRA1, ID1,
ID3, IFI16, IFRD1, IFRD2, IGFBP4, IL11, IL7R, ITGA2, ITGA6, ITGB3, JAG1, JUNB, KCNJ12, KCTD2, KDELR2, KIF26A, KLF13, LBH, LGR4, LGR5, LIMK1, LIMS1, LIPG, LRIG3, LYPD1,
MAL2, MAP2K3, MAPKAPK3, MFSD12, MGLL, MICALL1, MN1, MRPL34, MT2A, MTARC1, NRM, NTN4, NUDT19, OAS1, PARP1, PCDH7, PDE2A, PDHX, PEX5, PITPNM3, PLAGL1, PLAGL2, PLPP3, PRDM11, PRSS23,
PTGS2, RAB11FIP5, RAB31, RARA, RASSF8, RHOBTB1, RIGI, RIMBP3B, RIPK4, RIPOR1, RITA1, RNASEK, RNF103-CHMP3, RNF114, RNF185, ROR1, RTKN2, RTL8B, RUNX3, S100A16, SAPCD2, SDC4, SEC61A1, SEMA3A, SERPINH1,
SGCE, SGMS2, SH3BGRL2, SLC15A4, SLC19A1, SLC26A2, SLC2A3, SLC7A2, SLC9A2, SLCO4A1, SMAD6, SPATA31A3, SPHK1, SPNS1, SPRING1, SRD5A1, SRGAP1, SSTR1, STS, SUCO, TACSTD2, TAP2, TBXA2R, TGFB1I1, TGFB2,
TGFBR2, TGFBR3, THBS1, TIMP3, TLCD3A, TLR4, TMUB1, TNFAIP3, TNFRSF12A, TNS3, TOLLIP, TOR4A, TPM1, TRIB3, TRIM14, TRIM47, TUFT1, TXLNA, UAP1L1, UBASH3B, UBXN2B, VASN, VAT1, VGLL3, WWC3,
XK, YKT6, ZDHHC20, ZFAND2A, ZFTA, ZNF512, ZYX

Targets supported by RNA-Seq, qCLASH (38):
- IER3 (immediate early response 3)
- ATP6V0E1 (ATPase H+ transporting V0 subunit e1)
- FTL (ferritin light chain)
- PTPN1 (protein tyrosine phosphatase non-receptor type 1)
- ARMC10 (armadillo repeat containing 10)
- SUSD1 (sushi domain containing 1)
- CASP2 (caspase 2)
- RPL7L1 (ribosomal protein L7 like 1)
- BAP1 (BRCA1 associated deubiquitinase 1)
- ANKRD33B (ankyrin repeat domain 33B)
- TES (testin LIM domain protein)
- MYD88 (MYD88 innate immune signal transduction adaptor)
- PPP1R18 (protein phosphatase 1 regulatory subunit 18)
- PHLDA1 (pleckstrin homology like domain family A member 1)
- RAB1B (RAB1B, member RAS oncogene family)
- SEPTIN9 (septin 9)
- RTL6 (retrotransposon Gag like 6)
- CDCP1 (CUB domain containing protein 1)
- PCBD1 (pterin-4 alpha-carbinolamine dehydratase 1)
- DUSP5 (dual specificity phosphatase 5)
- IGFBP3 (insulin like growth factor binding protein 3)
- SLC1A4 (solute carrier family 1 member 4)
- NECTIN2 (nectin cell adhesion molecule 2)
- POLDIP2 (DNA polymerase delta interacting protein 2)
- DUSP4 (dual specificity phosphatase 4)
- RPIA (ribose 5-phosphate isomerase A)
- PPT1 (palmitoyl-protein thioesterase 1)
- ERO1A (endoplasmic reticulum oxidoreductase 1 alpha)
- TRIB1 (tribbles pseudokinase 1)
- TOR1B (torsin family 1 member B)
- PODXL (podocalyxin like)
- SEPHS2 (selenophosphate synthetase 2)
- POLR3B (RNA polymerase III subunit B)
- C5orf22 (chromosome 5 open reading frame 22)
- AP1M1 (adaptor related protein complex 1 subunit mu 1)
- XBP1 (X-box binding protein 1)
- VPS26B (VPS26 retromer complex component B)
- EPDR1 (ependymin related 1)

Targets supported by qCLASH (267):
LRRK2, PKP2, TRAPPC14, ATP6V1E1, PROSER3, ARHGEF40, IK, PANK1, RPLP1, VPS26A, H2BC17, VTI1A, MRRF, ENSG00000268173, ZC3H12C, P4HTM, LYPLA1, ZNF827, KLHDC10, GPHN, DCAF6, PLEKHA5, ENSG00000124593, DDX56, USH1C,
MT-ATP6, TMX4, SETMAR, BCL11B, PERP, PTCH2, EPB41L4A, TNFRSF10B, NCAPG, RAC1, ABHD14A-ACY1, DIP2B, F8A1, EXOSC5, MXRA8, MAST2, MALL, MARS1, FYRD1, DMXL1, IMP4, PGAM1, EMSY, MDH1, RNF208,
ABHD10, TRIM24, COPS4, MMS22L, SRRM1, E2F4, SPCS2, DPYSL3, H2AC14, RASSF7, ITPRID2, NOLC1, RETREG1, ZFP64, CFAP68, FOSL1, RPS2, TDG, RPF1, RBM39, KDM7A, NR6A1, GINM1, MT-CO1, SMARCC1,
NUP43, YBX3, LONRF1, MUC13, SNX33, ZNF189, RTCB, OCRL, SLC35B1, NKX2-3, TGFBI, KLK10, H2BC5, PFKFB3, ZNF207, POLG, U2AF1, TCF7L1, EIF5A2, NAXE, UQCRC1, MCTP1, LIG3, SIRPA, SCAF8,
KDELR3, CDS1, EZR, HMGN2, RPL14, UGGT1, POC1B, SPTY2D1, GLO1, HAX1, BCAT2, SLC67A2, B3GNT7, CPEB2, RPL13, GEMIN5, MAP7D1, MOSMO, ZNF708, ATP13A2, TMEM131, FOXK2, SMCHD1, LMLN, HOXA5,
USP19, CCBE1, HPGD, FAM171B, PRSS8, FTH1, SLC35F5, ANXA5, RPL18A, MBOAT1, CEP57, ZFAND3, PAX8, PKD1, ZDHHC23, CXCL5, RPS18, AREG, RPL5, MMP15, ERMP1, C4orf46, FOS, TXNDC5, PDIA3,
NAGPA, RNF43, NSFL1C, LAPTM4B, PBX3, RGMB, PARP12, ACAP2, CLPP, RPL41, TMEM179B, ZNF12, STK39, ASL, SNX27, AP5B1, COL18A1, FKBP10, BUB1, SLC16A13, RPL13A, LMAN2L, RGPD5, PTK6, BAIAP2,
USP31, NANOG, SHMT2, DNM2, ARHGEF26, H2BC4, NOMO2, NT5DC3, ORC5, CSNK2A2, RALGAPA2, TESK1, TRIOBP, DDX41, MT-CO3, FSTL1, DMKN, SOS1, SUPT16H, DNAJC3, MCMBP, AC132217.2, IFT172, SPNS2, TOM1L1,
ANKS1A, XPC, IER5L, C6orf62, NOC3L, GNG5, TNFSF9, OR51B4, FZD5, WIPI1, SLC10A7, SUCLG2, EIF2S2, MRPL4, BTBD1, TMEM178B, TGFA, HLA-E, ZNF74, PCOLCE2, PGAM5, TAF1B, CDK11B, CXorf38, SEC24B,
FOSL2, TUBG2, FBXO25, MT-CO2, WARS2, MPHOSPH8, STRN, ST13, CACUL1, RPLP0, PIGU, MYC, CMTM7, EXOC4, CNN2, TM2D1, EEF1G, NPM1, HES6, TMA7, HIBCH, HMGA2, F2RL1, ADAMTS3, HNF4A,
FGF19, NSUN2, LRP11, TMEM41B, KSR2, FEM1C, IBA57, PDIA5, ENY2, PLA2G12A, EIF1, VEGFA, NPRL3, IRX6, TRIM35, PSMC1, ZNF460
